complex cortical dysplasia with other brain malformations
Homo sapiens, Rat Genome Database disease ontology annotations

A brain disease characterized by aberrant neuronal migration and disturbed axonal guidance resulting in variable brain malformations.

Identifier: DOID:0090131
Synonyms: CDCBM; cerebral cortical dysplasia; cerebral cortical dysplasias; Cortical Development Malformation; Cortical Dysplasia; Cortical Dysplasias
Parent terms: is a Nervous System Malformations; is a brain disease
Child terms with annotated genes: complex cortical dysplasia with other brain malformations 9 (1); complex cortical dysplasia with other brain malformations 12 (1); complex cortical dysplasia with other brain malformations 11 (1); complex cortical dysplasia with other brain malformations 10 (1); complex cortical dysplasia with other brain malformations 13 (3); complex cortical dysplasia with other brain malformations 14A (2); complex cortical dysplasia with other brain malformations 14B (7); complex cortical dysplasia with other brain malformations 15 (1); complex cortical dysplasia with other brain malformations 7 (1); complex cortical dysplasia with other brain malformations 2 (1); complex cortical dysplasia with other brain malformations 3 (1); complex cortical dysplasia with other brain malformations 5 (1); complex cortical dysplasia with other brain malformations 6 (1); complex cortical dysplasia with other brain malformations 1 (3); complex cortical dysplasia with other brain malformations 4 (1); CK syndrome (1); Malformations of Cortical Development, Group III (69); Megalencephaly-Polymicrogyria-Polydactyly-Hydrocephalus Syndrome (5); Occipital Cortical Malformations (1); Malformations of Cortical Development, Group II (99); Abnormal Cortical Gyration (11); Malformations of Cortical Development, Group I (987); Schizencephaly (11); Polymicrogyria with Optic Nerve Hypoplasia (1)
Further genes annotated only to more specific terms: 1027
Evidence codes: EXP inferred from experiment; IAGP association of genotype and phenotype; IEP expression pattern; ISO sequence orthology

Genes annotated directly (44):
- ADGRG1 (adhesion G protein-coupled receptor G1): IAGP from ClinVar; IAGP from ClinVar PMID:15044805
- AKT3 (AKT serine/threonine kinase 3): EXP from CTD PMID:22729223
- ALDH7A1 (aldehyde dehydrogenase 7 family member A1): IAGP from ClinVar PMID:16491085
- AMER1 (APC membrane recruitment protein 1): IAGP from ClinVar PMID:19079258
- CREBBP (CREB binding lysine acetyltransferase): IAGP from ClinVar PMID:28492532
- DEPDC5 (DEP domain containing 5, GATOR1 subcomplex subunit): IAGP from ClinVar PMID:25741868
- DOCK7 (dedicator of cytokinesis 7): IAGP from ClinVar; IAGP from ClinVar PMID:25741868
- DYNC1H1 (dynein cytoplasmic 1 heavy chain 1): EXP from CTD PMID:23603762; IAGP from ClinVar; IAGP from ClinVar PMID:21076407; 1 more
- EP300 (EP300 lysine acetyltransferase): IAGP from ClinVar PMID:25741868
- FOXC1 (forkhead box C1): ISO PMID:20976766
- FOXP1 (forkhead box P1): IEP PMID:22759905
- GJB2 (gap junction protein beta 2): IAGP from ClinVar PMID:12172394
- HCN1 (hyperpolarization activated cyclic nucleotide gated potassium channel 1): ISO PMID:20618401
- HRAS (HRas proto-oncogene, GTPase): EXP from CTD PMID:27935819
- KAT6A (lysine acetyltransferase 6A): IAGP from ClinVar
- KDM5B (lysine demethylase 5B): IAGP from ClinVar PMID:25741868
- KIF2A (kinesin family member 2A): EXP from CTD PMID:23603762
- KIF5C (kinesin family member 5C): EXP from CTD PMID:23603762; IAGP from ClinVar PMID:25741868
- KIFBP (kinesin family binding protein): EXP from CTD PMID:15883926
- MECP2 (methyl-CpG binding protein 2): IAGP from ClinVar PMID:25741868
- MED12 (mediator complex subunit 12): IAGP from ClinVar PMID:25741868
- MTOR (mechanistic target of rapamycin kinase): EXP from CTD PMID:22729223; IAGP from ClinVar PMID:25741868
- NDST1 (N-deacetylase and N-sulfotransferase 1): EXP from CTD PMID:16020517
- NSD1 (nuclear receptor binding SET domain protein 1): IAGP from ClinVar PMID:25741868
- PDHA1 (pyruvate dehydrogenase E1 subunit alpha 1): IAGP from ClinVar PMID:21914562
- PIK3CA (phosphatidylinositol-4,5-bisphosphate 3-kinase catalytic subunit alpha): EXP from CTD PMID:22729223
- PTPN11 (protein tyrosine phosphatase non-receptor type 11): IAGP from ClinVar PMID:11992261
- RAC3 (Rac family small GTPase 3): IAGP from ClinVar PMID:25741868
- SLC1A1 (solute carrier family 1 member 1): EXP from CTD PMID:11906504
- SLC6A1 (solute carrier family 6 member 1): IAGP from ClinVar PMID:28492532
- SPTAN1 (spectrin alpha, non-erythrocytic 1): IAGP from ClinVar PMID:25741868
- TBCD (tubulin folding cofactor D): EXP from CTD PMID:27666370
- TBR1 (T-box brain transcription factor 1): IAGP from ClinVar PMID:25741868
- TP53 (tumor protein p53): IAGP from ClinVar PMID:11429705
- TRIO (trio Rho guanine nucleotide exchange factor): IAGP from ClinVar
- TSC1 (TSC complex subunit 1): IAGP from ClinVar PMID:10227394
- TSC2 (TSC complex subunit 2): IAGP from ClinVar PMID:22903760
- TUBA1A (tubulin alpha 1a): IAGP from ClinVar PMID:18414213
- TUBB (tubulin beta class I): IAGP from ClinVar PMID:25741868
- TUBB2B (tubulin beta 2B class IIb): EXP from CTD PMID:19465910; IAGP from ClinVar PMID:25741868
- TUBB3 (tubulin beta 3 class III): IAGP from ClinVar PMID:18414213
- TUBG1 (tubulin gamma 1): EXP from CTD PMID:23603762
- WDR62 (WD repeat domain 62): EXP from CTD PMID:23341463
- ZNF469 (zinc finger protein 469): IAGP from ClinVar PMID:25741868
